# ligand-gated cation channel activity (GO:0099094)

Organism: Caenorhabditis elegans
Source: WormEnrichr library Coexpression Predicted GO Molecular Function 2018
Set type: genes predicted for the term from their co-expression with genes already linked to it

Genes (200):
kcc-2, unc-7, kvs-3, klp-4, unc-36, lgc-36, kvs-1, sbt-1, lgc-30, gpcp-1, slo-2, pitp-1, acr-15, tom-1, ser-2, lgc-26, daf-37, unc-30, gpa-3, mapk-15, exp-1, sad-1, lev-1, lgc-38, twk-17,
aex-3, unc-86, arrd-17, mec-4, dop-2, egl-23, syd-1, acr-12, npr-4, unc-8, seb-3, tbc-8, tag-180, kcnl-2, kvs-2, cmk-1, snt-7, lgc-46, tmc-1, osm-5, unc-58, cpna-4, unc-38, lgc-58, mps-1,
ckr-2, sra-12, abts-3, mec-10, capa-1, cng-2, twk-3, F43C9.2, snt-1, exp-2, gbb-2, irk-1, gar-2, slo-1, egl-2, cup-4, ccb-1, clip-1, ptl-1, glr-3, eat-4, unc-80, lgc-39, unc-2, gar-1,
kin-29, dop-3, cal-4, tbc-18, lgc-12, mec-17, jnk-1, cat-1, unc-25, cha-1, flp-9, ser-7, pde-4, tig-2, cdkl-1, twnk-1, tyra-2, dop-5, trp-1, ncx-5, ida-1, unc-14, mod-1, F10E7.9, shk-1,
mec-7, unc-104, kcnl-4, unc-47, unc-43, dyn-1, flp-1, rab-3, avr-14, cest-19, lgc-4, nhr-258, acr-2, lgc-41, klp-13, trk-1, nmr-1, tbc-16, lgc-37, flp-11, unc-13, cka-2, ptp-3, twk-43, dat-1,
lgc-56, che-7, gpa-7, dop-1, rab-37, npr-28, gnrr-4, ugt-56, egl-36, dhhc-11, lron-14, snt-3, T08G11.3, lgc-24, F26E4.3, acr-19, unc-77, npr-18, npr-27, Y57G11C.22, amt-3, ric-19, kcnl-3, egl-47, cpna-5,
glc-3, H10E21.5, deg-3, npr-16, unc-9, lim-4, shl-1, mgl-3, cho-1, tyra-3, acr-9, gpa-14, acr-14, F21D12.3, aex-6, ubc-17, npr-26, sulp-1, npr-3, gsa-1, pde-1, shw-1, inx-1, marc-5, M03C11.1,
unc-18, ncx-4, unc-10, glr-5, mec-12, glr-1, kcnl-1, scd-2, dgk-1, lgc-57, mec-2, unc-103, snt-4, mec-1, egl-21, tpa-1, mec-3, daf-7, pdfr-1, gbb-1, pag-3, ckk-1, plc-1, twk-29, daf-38
